Organism: Homo sapiens
Source: Harmonizome dataset Achilles Cell Line Gene Essentiality Profiles
Set type: cell line
Association: gene-cell line associations by sensitivity of cell line to gene knockdown
Measurement: relative cell proliferation

Increased fitness (233):
MMP24, CD34, PCDHB14, MYLIP, ARF4, KAT5, BCAR3, MAT2B, NAPEPLD, PAK5, HNRNPAB, FETUB, ZFAND3, EWSR1, SLC37A1, LOC100653162, MED1, ZIK1, IMMP2L, POLA2, RNF25, UGT2B17, IL22, DLD, CNDP2,
KCTD10, CHD5, INPP4B, GPR65, ANXA8, ARSL, SRPK1, ZCCHC13, ALG1L2, C19orf48P, ADAMTS9, GJA1, FBH1, TPTE, SPRED2, SMC2, GNAL, HMGN2, SHC1, SEMA7A, TCEA3, HMGCS2, RIMS3, PLA2G2A, RABIF,
DPYS, POLR2G, PSMA8, SMAD2, HABP2, TRIM23, UBL3, CYP4A22, TSN, STK38L, CLCN1, PCDHGB1, TSC22D3, KIR2DL1, GPRC5C, WNT1, NDST1, DNMT1, FUT8, RRM1, QDPR, PPT1, MED17, NFYB, UBC,
TNFSF12, GALNT4, TRPC7, CYP3A43, H2BW2, INTS6, CLIC2, TAF1A, NDUFB6, RBBP6, RNPS1, ANKRD29, ANK2, EME1, ANXA8L1, FABP1, DPRX, ERP44, IRX5, COPE, ATP11A, MED19, PRICKLE1, MMP19, AFF1,
ADCK5, TULP4, NCBP2, HCN1, CNGA2, UFC1, CST3, OR4D1, NDUFB10, GPR143, ANK3, MAP3K21, CPB1, DGKA, PRKG2, DNAJC12, VEZF1, VPS11, ODC1, TAF4, PRKN, BRI3, NOCT, TAOK1, CALM2,
CRP, IL17C, PCDHA4, CPNE3, CHRFAM7A, SLC26A9, AIRE, NAPSA, PPARG, MPPE1, CNBP, RDH8, CCT2, ADAMTS3, HNF1B, SLC12A1, FAM3C, ZNF12, RPTOR, PIP4K2C, STEAP3, MAN2A1, OSR2, PDCL3, MVD,
MST1R, FOSB, ASAH2, ZIC5, BAG4, ACR, NPR2, WARS1, CYP21A2, FTH1P3, MLH1, RIC8B, KRT3, ATR, MADD, SSBP2, PPP1R16A, ADK, CAMK1G, BRWD1, TESK2, KLF6, PTPRCAP, FFAR2, AVIL,
RCOR3, PRSS35, NDUFB4, PDCD1, PROC, RAB17, NSMCE1, OIT3, OR4D11, DDIT4, CDK4, CCNT1, TIGD6, PLA2R1, TRIP4, KLF15, HNRNPH1, IGBP1P1, ULBP1, ZNF426, SLC35B1, KDM1A, PLAG1, GH2, FGFR3,
ZFR, SLC39A1, LDHA, ATP6V1E2, KNG1, CX3CR1, PDXK, RGS4, SDR16C5, AP3B1, PITPNM1, FAU, BMAL1, SREBF2, EPHA6, CELA1, SSBP4, BRD2, CHRNB2, LTB4R, PKD2L1, HPR, POLR2J4, ACVR1, IL12A,
OR3A1, PSMC1, MIF, NUP93, PRSS36, H2BC13, RUVBL1, HYAL1

Decreased fitness (226):
LUC7L, SRGAP2, RABEP1, RASL11B, TAS2R42, POLR3G, PCDHA11, CYP11A1, TRIM49, CD300C, ZSCAN10, HERC1, HTR1D, LTBR, ZCCHC3, ARHGEF1, PPFIA3, FZD4, MMP28, TIMM50, PPP2R2D, FBN2, GGH, TRPM4, ARPC1A,
GTF2IRD1, IL25, MPL, SCARA3, TMX3, PDK2, RPP38, BRMS1, ADAR, EFNB2, MTHFD1L, KIF13B, MTREX, PRKDC, ANTXR2, WFIKKN2, AKR1D1, PIN1P1, CPN1, CD59, SULT2A1, HTRA4, ANTXR1, MRM3, ADAM17,
GCKR, SECISBP2L, PTPN12, NME5, SYCP2L, B4GALNT4, TLX1, GYS1, KCNE4, FZD3, ST13, MOCS3, SERPINA4, TSTD2, PRKACG, TRAIP, TSC1, RNF20, RRAGB, YWHAB, CDK10, TFAP4, PNPLA6, POP5, SHOX2,
S1PR5, CNGA3, SLC34A3, ARHGDIG, ANKFY1, OR52L1, ADD1, HCAR1, SOS1, ADGRE1, NAA38, ABCB7, SLC2A3, ZNF791, EXOSC1, TIMP3, DLK2, RNF183, TRPV3, GRIN3A, MSC, NR1I2, SP7, XRN2, BHLHE22,
OR2T12, HEY2, CACNA2D4, ANXA7, SOCS6, ST13P4, CYB561, MLKL, NT5M, NTAN1, IGFBP6, SIRT4, OGFOD2, TRIP6, NR1H3, SHPRH, HLA-DRB5, CAMKV, PSMC4, AP1S2, OR7G2, ABCD3, NUAK1, MMP23B, DEGS2,
SLC35A4, LMBR1, NUCB1, MYCN, AUP1, ZFP64, HLA-DRB1, MT1F, LOC729739, ATF7, DDX19B, KIR3DX1, H4C5, RPS6KA4, AOX1, PLRG1, SYTL2, PRPF3, WDR11, KLK4, ZSCAN20, MMP27, FGF3, GPR151, RAPH1,
ZNF239, USP34, STRN, ST6GALNAC4, SV2B, RAPGEF4, CIC, PARP10, TP53, BCAP29, PUF60, ATXN7, KRT4, BCL2L11, LIPE, GUCY1B2, ABL1, GHSR, NR2F6, MCHR1, CABP5, SPTAN1, WDSUB1, CELF2, QTRT2,
SLC4A2, ARL3, GOPC, ITPK1, RFX2, KLF10, NPC2, GLP2R, SEC13, FCGR2B, DGKQ, CASP7, CXCL10, SMPD1, PRPSAP1, BST2, IFIT3, TRIM17, BUB1, RAB11A, SYT4, H3C8, P3H2, DRD2, TSPOAP1,
TPSD1, ATP6V1C2, HRK, EXOSC2, C5, NPTXR, HLA-DRB3, NME1-NME2, PCLO, CTSC, PMPCA, TBC1D8B, TGIF1, ACAA1, POFUT2, ARPC1B, POU1F1, ACTN4, HLA-DPA1, MMP23A, KCNJ15, SLA2, MRRF, PRKG1, SLC23A1,
ZNF362

Gene set: TE9
A immortal human esophagus-derived cell line cell that has the characteristics: Human esophageal squamous cell carcinoma (poorly differentiated) cell line. Not transplantable to nude mouse. TKG0260 (Deposited from Tohoku Univ.). (Cell Line Ontology, CLO_0051379)
